Organism: Homo sapiens
Source: Enrichr library PhenGenI Association 2021
Set type: genes mapped to variants associated with a trait
Resource: https://www.ncbi.nlm.nih.gov/gap/phegeni

Genes (37):
- GS1-24F4.2 (uncharacterized LOC100652791)
- ST6GAL1 (ST6 beta-galactoside alpha-2,6-sialyltransferase 1)
- MIR3972 (microRNA 3972)
- MTCO3P1 (MT-CO3 pseudogene 1)
- HLA-DQA1 (major histocompatibility complex, class II, DQ alpha 1)
- DEFA7P (defensin alpha 7, pseudogene)
- CARD9 (caspase recruitment domain family member 9)
- HORMAD2 (HORMA domain containing 2)
- ODF1 (outer dense fiber of sperm tails 1)
- ACCS (1-aminocyclopropane-1-carboxylate synthase homolog (inactive))
- ACOXL (acyl-CoA oxidase like)
- HLA-DPA3 (major histocompatibility complex, class II, DP alpha 3 (pseudogene))
- HLA-DRB9 (major histocompatibility complex, class II, DR beta 9 (pseudogene))
- ITGAX (integrin subunit alpha X)
- DEFA10P (defensin alpha 10, pseudogene)
- SOX15 (SRY-box transcription factor 15)
- HLA-DRB1 (major histocompatibility complex, class II, DR beta 1)
- ITGAM (integrin subunit alpha M)
- DEFA5 (defensin alpha 5)
- PSMB8-AS1 (PSMB8 antisense RNA 1)
- HORMAD2-AS1 (HORMAD2 and MTMR3 antisense RNA 1)
- TNFSF12-TNFSF13 (TNFSF12-TNFSF13 readthrough)
- TNFSF13 (TNF superfamily member 13)
- HLA-DQB1 (major histocompatibility complex, class II, DQ beta 1)
- MPDU1 (mannose-P-dolichol utilization defect 1)
- HLA-DPB2 (major histocompatibility complex, class II, DP beta 2 (pseudogene))
- CFH (complement factor H)
- HLA-DQA2 (major histocompatibility complex, class II, DQ alpha 2)
- RPS12P15 (ribosomal protein S12 pseudogene 15)
- MTMR3 (myotubularin related protein 3)
- PADI4 (peptidyl arginine deiminase 4)
- HLA-DRA (major histocompatibility complex, class II, DR alpha)
- FCRL3 (Fc receptor like 3)
- VAV3 (vav guanine nucleotide exchange factor 3)
- DEFA9P (defensin alpha 9, pseudogene)
- PSMB8 (proteasome 20S subunit beta 8)
- HCG9 (HLA complex group 9)

Gene list: Glomerulonephritis, IGA
